Organism: Homo sapiens
Source: DisGeNET, curated associations
Class: Disease or Syndrome; Congenital Abnormality

Associated genes (24):
- COX10 (cytochrome c oxidase assembly factor heme A:farnesyltransferase COX10): score 0.94; CTD, GENOMICS_ENGLAND, ORPHANET, UNIPROT; 5 papers
- SCO1 (synthesis of cytochrome C oxidase 1): score 0.94; CTD, GENOMICS_ENGLAND, UNIPROT; 6 papers
- COX8A (cytochrome c oxidase subunit 8A): score 0.75; CTD, GENOMICS_ENGLAND, ORPHANET; 1 papers
- COA8 (cytochrome c oxidase assembly factor 8): score 0.72; CTD, GENOMICS_ENGLAND, UNIPROT; 3 papers
- COX20 (cytochrome c oxidase assembly factor COX20): score 0.71; CTD, GENOMICS_ENGLAND, ORPHANET, UNIPROT; 4 papers
- COX6B1 (cytochrome c oxidase subunit 6B1): score 0.70; CTD, GENOMICS_ENGLAND, ORPHANET, UNIPROT; 3 papers
- COX14 (cytochrome c oxidase assembly factor COX14): score 0.70; CTD, GENOMICS_ENGLAND, ORPHANET; 2 papers
- MT-CO2 (mitochondrially encoded cytochrome c oxidase II): score 0.64; ORPHANET, UNIPROT; 5 papers
- MT-CO1 (mitochondrially encoded cytochrome c oxidase I): score 0.62; ORPHANET, UNIPROT; 3 papers
- PET100 (PET100 cytochrome c oxidase chaperone): score 0.62; CTD, GENOMICS_ENGLAND; 3 papers
- FASTKD2 (FASTK mitochondrial RNA regulator 2): score 0.61; CTD, GENOMICS_ENGLAND; 2 papers
- SCO2 (synthesis of cytochrome C oxidase 2): score 0.60; CTD; 2 papers
- TACO1 (translational activator of cytochrome c oxidase I): score 0.60; CTD, GENOMICS_ENGLAND; 3 papers
- SURF1 (SURF1 cytochrome c oxidase assembly factor): score 0.50; GENOMICS_ENGLAND; 1 papers
- COA3 (cytochrome c oxidase assembly factor 3): score 0.41; ORPHANET; 1 papers
- MT-CO3 (mitochondrially encoded cytochrome c oxidase III): score 0.40; ORPHANET; 5 papers
- MT-TN (mitochondrially encoded tRNA asparagine): score 0.40; CTD; 0 papers
- COX5A (cytochrome c oxidase subunit 5A): score 0.35; ORPHANET; 1 papers
- COX15 (cytochrome c oxidase assembly factor COX15): score 0.33; GENOMICS_ENGLAND; 0 papers
- MTCO2P12 (MT-CO2 pseudogene 12): score 0.33; GENOMICS_ENGLAND; 0 papers
- COA5 (cytochrome c oxidase assembly factor 5): score 0.32; GENOMICS_ENGLAND; 1 papers
- PET117 (PET117 cytochrome c oxidase chaperone): score 0.31; ORPHANET; 1 papers
- MT-TS1 (mitochondrially encoded tRNA serine 1 (UCN)): score 0.30; CTD; 0 papers
- COXFA4 (cytochrome c oxidase associated subunit FA4): score 0.30; GENOMICS_ENGLAND; 1 papers

Disease: Cytochrome-c Oxidase Deficiency
UMLS: C0268237
